# glial cell fate commitment (GO:0021781)

Organism: Homo sapiens
Source: miEAA, GO Annotations indirect mature

microRNAs (20):
hsa-miR-34c-5p, hsa-miR-122-5p, hsa-miR-450b-5p, hsa-miR-34b-3p, hsa-miR-145-5p, hsa-miR-625-5p, hsa-miR-128-3p, hsa-miR-21-5p, hsa-miR-522-3p, hsa-miR-140-5p, hsa-miR-146a-5p, hsa-miR-340-5p, hsa-miR-1181, hsa-miR-126-3p, hsa-let-7c-5p, hsa-miR-375-3p, hsa-miR-638, hsa-miR-34a-5p, hsa-miR-429, hsa-miR-371a-5p
